Organism: Homo sapiens
Source: Harmonizome dataset DISEASES Text-mining Gene-Disease Association Evidence Scores
Set type: disease
Association: gene-disease associations from automated text-mining of biomedical literature
Measurement: association by text-mining

Genes (117):
- SDHB (succinate dehydrogenase complex iron sulfur subunit B)
- RET (ret proto-oncogene)
- SDHD (succinate dehydrogenase complex subunit D)
- NGF (nerve growth factor)
- SDHC (succinate dehydrogenase complex subunit C)
- CALCA (calcitonin related polypeptide alpha)
- NPY (neuropeptide Y)
- CHGA (chromogranin A)
- ADM (adrenomedullin)
- FEZ1 (fasciculation and elongation protein zeta 1)
- NF1 (neurofibromin 1)
- DBH (dopamine beta-hydroxylase)
- P2RX2 (purinergic receptor P2X 2)
- TMEM127 (transmembrane protein 127)
- VHL (von Hippel-Lindau tumor suppressor)
- POMC (proopiomelanocortin)
- SST (somatostatin)
- REN (renin)
- PGLS (6-phosphogluconolactonase)
- SDHAF2 (succinate dehydrogenase complex assembly factor 2)
- PNMT (phenylethanolamine N-methyltransferase)
- KCNC2 (potassium voltage-gated channel subfamily C member 2)
- ELOB (elongin B)
- SDHA (succinate dehydrogenase complex flavoprotein subunit A)
- IGFBP6 (insulin like growth factor binding protein 6)
- P2RX1 (purinergic receptor P2X 1)
- PENK (proenkephalin)
- ELOC (elongin C)
- TH (tyrosine hydroxylase)
- GOLGA3 (golgin A3)
- CUL2 (cullin 2)
- FOS (Fos proto-oncogene, AP-1 transcription factor subunit)
- KCNA2 (potassium voltage-gated channel subfamily A member 2)
- TMSB15A (thymosin beta 15A)
- MEN1 (menin 1)
- PCSK1N (proprotein convertase subtilisin/kexin type 1 inhibitor)
- VIP (vasoactive intestinal peptide)
- CHGB (chromogranin B)
- SCG5 (secretogranin V)
- EMP3 (epithelial membrane protein 3 (MAM blood group))
- COMT (catechol-O-methyltransferase)
- SLC28A2 (solute carrier family 28 member 2)
- YJU2B (YJU2 splicing factor homolog B)
- RASGRF1 (Ras protein specific guanine nucleotide releasing factor 1)
- FRK (fyn related Src family tyrosine kinase)
- ENO2 (enolase 2)
- P2RY2 (purinergic receptor P2Y2)
- DDC (dopa decarboxylase)
- PSMC6 (proteasome 26S subunit, ATPase 6)
- EGLN1 (egl-9 family hypoxia inducible factor 1)
- ATP2B2 (ATPase plasma membrane Ca2+ transporting 2)
- EIF2B5 (eukaryotic translation initiation factor 2B subunit epsilon)
- PPY (pancreatic polypeptide)
- GRIN1 (glutamate ionotropic receptor NMDA type subunit 1)
- RBX1 (ring-box 1)
- SMUG1 (single-strand-selective monofunctional uracil-DNA glycosylase 1)
- SRC (SRC proto-oncogene, non-receptor tyrosine kinase)
- KCNC1 (potassium voltage-gated channel subfamily C member 1)
- NGFR (nerve growth factor receptor)
- KNG1 (kininogen 1)
- OPCML (opioid binding protein/cell adhesion molecule like)
- SHB (SH2 domain containing adaptor protein B)
- PDYN (prodynorphin)
- UCP1 (uncoupling protein 1)
- CA10 (carbonic anhydrase 10 (inactive))
- DAXX (death domain associated protein)
- PI3 (peptidase inhibitor 3)
- NTM (neurotrimin)
- SYP (synaptophysin)
- RASSF1 (Ras association domain family member 1)
- RPS6KA3 (ribosomal protein S6 kinase A3)
- SYT9 (synaptotagmin 9)
- PLD2 (phospholipase D2)
- EGLN2 (egl-9 family hypoxia inducible factor 2)
- CGB7 (chorionic gonadotropin subunit beta 7)
- CGB5 (chorionic gonadotropin subunit beta 5)
- REST (RE1 silencing transcription factor)
- INS (insulin)
- ENO1 (enolase 1)
- JUN (Jun proto-oncogene, AP-1 transcription factor subunit)
- SCG2 (secretogranin II)
- TRPS1 (transcriptional repressor GATA binding 1)
- CGB3 (chorionic gonadotropin subunit beta 3)
- CGB8 (chorionic gonadotropin subunit beta 8)
- CPA6 (carboxypeptidase A6)
- REG1A (regenerating family member 1 alpha)
- HIF1A (hypoxia inducible factor 1 subunit alpha)
- NPS (neuropeptide S)
- SP3 (Sp3 transcription factor)
- SMAD5 (SMAD family member 5)
- ACTA2 (actin alpha 2, smooth muscle)
- EDNRB (endothelin receptor type B)
- SUV39H1 (SUV39H1 histone lysine methyltransferase)
- FRS2 (fibroblast growth factor receptor substrate 2)
- YME1L1 (YME1 like 1 ATPase)
- EGLN3 (egl-9 family hypoxia inducible factor 3)
- SLC16A4 (solute carrier family 16 member 4)
- MKKS (MKKS centrosomal shuttling protein)
- SLC16A3 (solute carrier family 16 member 3)
- DUSP6 (dual specificity phosphatase 6)
- GRB2 (growth factor receptor bound protein 2)
- HIC1 (HIC ZBTB transcriptional repressor 1)
- RPIA (ribose 5-phosphate isomerase A)
- VAPA (VAMP associated protein A)
- QDPR (quinoid dihydropteridine reductase)
- APLP2 (amyloid beta precursor like protein 2)
- NOCT (nocturnin)
- CSN3 (casein kappa)
- GCG (glucagon)
- NSF (N-ethylmaleimide sensitive factor, vesicle fusing ATPase)
- EGR1 (early growth response 1)
- SLC7A11 (solute carrier family 7 member 11)
- CDK1 (cyclin dependent kinase 1)
- STAR (steroidogenic acute regulatory protein)
- CRH (corticotropin releasing hormone)
- NMT1 (N-myristoyltransferase 1)
- SSTR1 (somatostatin receptor 1)

Gene set: phaeochromocytoma
